Organism: Homo sapiens
Source: Harmonizome dataset CCLE Cell Line Gene Mutation Profiles
Set type: cell line
Association: gene-cell line associations by mutation of gene in cell line
Measurement: gene mutation by hybrid capture sequencing

Genes (92):
- MAF (MAF bZIP transcription factor)
- MAP2K1 (mitogen-activated protein kinase kinase 1)
- CDK11B (cyclin dependent kinase 11B)
- IL1R1 (interleukin 1 receptor type 1)
- AKAP9 (A-kinase anchoring protein 9)
- CNTN5 (contactin 5)
- FLI1 (Fli-1 proto-oncogene, ETS transcription factor)
- ABL2 (ABL proto-oncogene 2, non-receptor tyrosine kinase)
- NOTCH1 (notch receptor 1)
- BCR (BCR activator of RhoGEF and GTPase)
- NOTCH3 (notch receptor 3)
- ITGB1 (integrin subunit beta 1)
- PDE4DIP (phosphodiesterase 4D interacting protein)
- DYRK1A (dual specificity tyrosine phosphorylation regulated kinase 1A)
- PRKACB (protein kinase cAMP-activated catalytic subunit beta)
- MAMDC4 (MAM domain containing 4)
- STK31 (serine/threonine kinase 31)
- NCAM1 (neural cell adhesion molecule 1)
- PIK3C2G (phosphatidylinositol-4-phosphate 3-kinase catalytic subunit type 2 gamma)
- EP300 (EP300 lysine acetyltransferase)
- KAT6B (lysine acetyltransferase 6B)
- TTN (titin)
- MAP3K14 (mitogen-activated protein kinase kinase kinase 14)
- ASPH (aspartate beta-hydroxylase)
- GLI2 (GLI family zinc finger 2)
- ILK (integrin linked kinase)
- KDM5A (lysine demethylase 5A)
- FN1 (fibronectin 1)
- MAP3K1 (mitogen-activated protein kinase kinase kinase 1)
- TCERG1L (transcription elongation regulator 1 like)
- MAP3K8 (mitogen-activated protein kinase kinase kinase 8)
- CACNB2 (calcium voltage-gated channel auxiliary subunit beta 2)
- KNL1 (kinetochore scaffold 1)
- OBSCN (obscurin, cytoskeletal calmodulin and titin-interacting RhoGEF)
- VEGFC (vascular endothelial growth factor C)
- PRKCH (protein kinase C eta)
- SLC45A3 (solute carrier family 45 member 3)
- NR1H2 (nuclear receptor subfamily 1 group H member 2)
- EPHA7 (EPH receptor A7)
- TRPS1 (transcriptional repressor GATA binding 1)
- SNX19 (sorting nexin 19)
- TP63 (tumor protein p63)
- MYH1 (myosin heavy chain 1)
- RECQL4 (RecQ like helicase 4)
- PDGFRA (platelet derived growth factor receptor alpha)
- SLC6A8 (solute carrier family 6 member 8)
- MLLT6 (MLLT6, PHD finger containing)
- CLTCL1 (clathrin heavy chain like 1)
- ARHGAP26 (Rho GTPase activating protein 26)
- CAMKV (CaM kinase like vesicle associated)
- TMEM123 (transmembrane protein 123)
- PLAT (plasminogen activator, tissue type)
- MIEN1 (migration and invasion enhancer 1)
- HIF1A (hypoxia inducible factor 1 subunit alpha)
- EPHA6 (EPH receptor A6)
- GUCY2C (guanylate cyclase 2C)
- TEK (TEK receptor tyrosine kinase)
- NPR1 (natriuretic peptide receptor 1)
- EPS15 (epidermal growth factor receptor pathway substrate 15)
- ROS1 (ROS proto-oncogene 1, receptor tyrosine kinase)
- MYLK (myosin light chain kinase)
- PIK3C2A (phosphatidylinositol-4-phosphate 3-kinase catalytic subunit type 2 alpha)
- GCNT2 (glucosaminyl (N-acetyl) transferase 2 (I blood group))
- CCDC170 (coiled-coil domain containing 170)
- PRKD3 (protein kinase D3)
- TNRC6B (trinucleotide repeat containing adaptor 6B)
- ADAM28 (ADAM metallopeptidase domain 28)
- MAP3K4 (mitogen-activated protein kinase kinase kinase 4)
- TLK1 (tousled like kinase 1)
- APAF1 (apoptotic peptidase activating factor 1)
- KLK7 (kallikrein related peptidase 7)
- SMAD2 (SMAD family member 2)
- EIF4E (eukaryotic translation initiation factor 4E)
- SCYL2 (SCY1 like pseudokinase 2)
- NPM1 (nucleophosmin 1)
- MAX (MYC associated transcriptional regulator X)
- TBX18 (T-box transcription factor 18)
- ITPR2 (inositol 1,4,5-trisphosphate receptor type 2)
- DACH1 (dachshund family transcription factor 1)
- AKAP12 (A-kinase anchoring protein 12)
- ADARB2 (adenosine deaminase RNA specific B2 (inactive))
- FBN2 (fibrillin 2)
- EGF (epidermal growth factor)
- MCM3AP-AS1 (MCM3AP antisense RNA 1)
- GRIA3 (glutamate ionotropic receptor AMPA type subunit 3)
- CARD10 (caspase recruitment domain family member 10)
- KMT2C (lysine methyltransferase 2C)
- ARHGAP29 (Rho GTPase activating protein 29)
- ROBO2 (roundabout guidance receptor 2)
- CHD9 (chromodomain helicase DNA binding protein 9)
- PAX3 (paired box 3)
- ANKK1 (ankyrin repeat and kinase domain containing 1)

Set: HS698T
disease: adenocar- cinoma (colon primary) (Cell Line Ontology, CLO_0004058)
